Transcription factor: E4F1 (E4F transcription factor 1) (part 2 of 2)
Species: Homo sapiens
Database: TFLink, small- and large-scale evidence

Targets, continued:
SAP130, SLC9D1, RIOK1, BAHCC1, CTSL, RSRP1, DXO, MGAT5, SPRED2, PRPF40B, RAB28, PXMP4, EIF2S2, SC5D, COL20A1, MAPK6, E4F1, VPS52, CEP290, ZCWPW2, SH2D5, SLC7A6OS, RBBP5, RAB21, MRPL38,
CGGBP1, GFM1, OXNAD1, KHDRBS1, DHX8, SLC45A4, U2SURP, FAM227B, SEMA4D, SREK1IP1, ZNF227, SUMO2, U2AF2, MMACHC, WDR33, IPPK, RFX1, ZFAND4, MRPL4, MCM4, FBXO4, FAM50B, ODF2, DCLRE1C, BRI3,
MRPL16, ZSCAN21, ALKBH6, PSMB1, COQ8B, TIMM10B, SLC4A1AP, TRUB1, BPNT1, KLHDC10, FCRLB, ATG14, GPR107, DENND4A, TRAPPC1, ACAT2, SEC23A, RPL36A-HNRNPH2, ZNF787, RAD17, FANCB, MTR, KLHL6, CAMK2D, IQCK,
HTD2, C7orf25, SLC25A25, CTU1, LSM10, DNAJA3, DCAF5, TCF7L1, WDR45, ABCE1, PLAC1, RIMOC1, SLX4, TAF10, NLRP11, HMBS, PHF14, NFE2L2, LRTOMT, LMNB2, RBMS2, TAOK3, TBL1X, ENKD1, DYNLT3,
HGH1, ZNF225, RCAN3, DENND6A, EFCAB6, PHF5A, SCP2, CMSS1, MRPL11, ZNF37A, ZMAT1, HSCB, VPS26C, EXOSC8, WDR64, CCAR2, RPGRIP1, LTO1, ZNF83, PLCXD1, DLX2, NARF, BRMS1, DPY19L4, NUP155,
SNX3, BLM, CCT2, ESYT1, PANK3, PNN, NUP133, SELENOF, CATSPERG, SRBD1, LSR, ZNF43, BLTP2, NAT1, NOA1, WASF2, OST4, ATP8B2, FBXO7, MPC1, IFI35, ZNF266, TMEM50A, CRELD1, LRPPRC,
TMBIM4, ATP5MC1, AK9, ZNF419, PRMT6, PLTP, LEMD2, LAMP1, WDR46, FICD, CCDC71, EIF5B, STEAP3, SCYL2, IPO4, KLK10, ACSBG1, TBCE, ANKRD36C, METTL6, RPL3L, DCAF17, CCDC28A, MICAL3, BLOC1S1,
QRFP, RNF6, UGGT1, TENT2, RPL7A, GPSM2, TOR1A, OCEL1, FCF1, SS18, DDX42, CHD6, PDGFB, CXCL16, PTOV1, SEC61A2, SART1, DDX53, KDM4C, MBD1, PPM1L, DLG2, ERVFRD-1, RPN1, NUP37,
STAM, SH3BGRL, ARHGEF1, TOP1MT, PSMF1, ZCCHC2, CCT4, RALGAPA1, ZNF572, RMI2, RSAD2, TMED7, GSTK1, GPS2, LYRM1, PRMT7, SLC25A16, MRPL46, TELO2, ZNF318, CLDN12, FZR1, SLC9B1, ALKBH1, ZFP1,
COQ6, CCNA2, MRPL44, FCHO1, ZFP37, RTTN, RITA1, CYB5R4, BBS10, RPL19, PYM1, EYA3, SF3B5, FBXL6, PACRG, RAD23B, RNF20, PSMC5, PAK1IP1, TBC1D15, ARID3B, ARHGAP1, ZDHHC16, PC, PCF11,
ZSWIM6, POFUT3, MEIS1, TCF19, LAMTOR2, WASHC2A, OTOA, IRF3, GADD45B, EMC1, SNIP1, THOC3, CDK5RAP3, FASTKD1, EMC9, DYM, PPWD1, LAMA2, FANCD2, CASZ1, EVI2B, ZSWIM9, PARN, NF2, COQ9,
HYI, HOXC9, DGCR6L, PTCH1, ZFYVE26, C2orf92, PAX8, RIT1, GPN2, LRP12, HDAC1, L3MBTL1, ZNF808, NARS1, TTC16, BFAR, HSF1, TBC1D8, CCDC25, CCDC93, GIT2, MLEC, NOLC1, ZNF780A, FRMD6,
KRR1, DYNLRB2, ZNF100, YIPF2, SLC25A20, EIF2B3, SMG7, BTK, RFX5, IL16, IPO13, TMEM115, NOL11, DNAJB9, TAF15, PMS1, RPP40, MBD2, FLYWCH1, PEX6, FBXL12, RHBDD2, GLB1L2, SLC35A1, LARS1,
LRRC70, PKM, ADNP2, CRYZL1, MCFD2, ARL14EP, TRIQK, C3orf38, TSLIG2, PRR14, RINT1, ACTL8, MOCS3, PRKRIP1, CREBRF, ARRDC3, ZBTB37, ISCA2, ZNF33A, DNAJC24, TYW2, AOPEP, ADPRHL1, NDUFV3, SETD9,
EIF3H, MYBBP1A, UBE2L3, ESS2, MYO9A, EIF5, RARA, GOSR2, TIGD4, BAG1, SLFN12L, ASXL1, ALKBH2, ARL5B, RNF4, ERGIC1, ERF, NSMF, VPS26B, SLC25A19, CAGE1, BBS4, EVI5, SELENBP1, DHX29,
PSMA5, ZDHHC6, RDH13, POGLUT2, PREB, SAXO6, ZNF565, KCNH5, ATXN7L3, HBE1, TDG, XRCC4, FLCN, CFAP298-TCP10L, ATP6V1D, ATP6V1H, TMEM245, STARD4, SLBP, CTTN, EIF4A2, METTL9, STAP2, FUBP1, ZDHHC2,
PHF13, DPAGT1, TTC9C, EXOSC4, RASSF5, MCPH1, PSMD14, TARDBP, LDHA, HNRNPK, VRK1, GYPB, CSNK1D, CLTC, HSP90B1, UBLCP1, TADA3, IFRD2, GTPBP4, BTD, PROCA1, ITK, VEZT, DNAJC2, VARS2,
ZNF74, BAG6, LRSAM1, LAPTM4B, YPEL4, PSIP1, CERT1, DCUN1D3, C5orf22, ZEB1, VPS29, ESR2, ARID1B, EEA1, WDR54, SPNS1, HIF1A, SLC22A5, GHDC, THADA, MRM2, TFEB, PROKR1, YKT6, ZNF580,
SERAC1, ZFP62, TSC1, YPEL2, PRSS16, SCAMP2, RNASEK-C17orf49, POLR3H, SLC37A3, NT5C, DNAJB12, MCOLN1, TMEM250, LRRFIP1, SCFD2, NAA25, NCR1, NDUFV2, MAK16, GATB, RASSF7, NR2F2, WHR1, SEC24C, MCM6,
TCF3, FDX1, NXT1, MGMT, SPATA2, CHEK1, IKBKG, KIF3A, CETN2, LRG1, IPO8, FARSB, GATAD2A, TM9SF1, FAM193A, DRC3, SRA1, LMNA, ARL6, PNPO, DDX23, PIGH, PSMB10, KDM6B, TBC1D25,
SLC35E1, ZBTB41, NUBPL, COASY, SPOP, CHFR, SLTM, KBTBD3, RPGR, LIMD1, BMF, HADHA, TMEM127, RPL5, CD320, ALAD, ZNF569, MRPS30, PLD1, PSMB3, RANBP10, AP1G2, GTPBP3, SNF8, SPRY3,
BABAM2, SLC39A11, APLF, ABT1, THUMPD3, PAX6, HSPA5, HM13, TIMM8B, CAPNS1, USP10, TMEM184B, ZNF582, BLZF1, SH3BGRL3, MKNK2, RRAS2, TOLLIP, RNF121, CNOT1, PICK1, PPM1B, SYAP1, TRAF2, SLC12A5,
FXR2, EEF2, ZBTB7B, SIGIRR, PPP2R5B, RMC1, SETD6, SLC67A1, PRKDC, SEC61B, MEMO1, NAT9, INAVA, USE1, PER3, NDUFC2, TRIP10, IFT38, SPAG7, NAGLU, CCDC82, MRTO4, HMGN4, ILF3, HECW1,
ENOX2, VPS16, KDM2A, HADHB, PIK3R2, RPS25, PLEKHM1, ADAMTS3, DDX19A, GSE1, NAV2, ZNF234, REPS1, SERP1, CEP63, RNF215, TOM1L2, USP13, HEPH, BAG5, TMX4, RHOBTB3, CASP8, MGRN1, CSNK1E,
TOMM7, POLR1C, PYCR3, ENSA, MIF, LENG1, CALU, TSNAX, SUCLG1, RPLP0, DDX50, MASTL, DCAF8, RAF1, EWSR1, CCDC137, TMEM94, FKTN, SLC30A4, BBIP1, GFI1, C1orf74, NIFK, PFDN6, EXO1,
TMEM44, IRS2, NELFE, STX12, LRP10, ZNF79, RPS6KL1, RPAIN, HSD17B7, CLCN3, EXTL3, TMEM209, GEMIN4, TMEM167A, MRPL51, CEP170, METTL2A, ZC3H3, SF3A3, NLK, DDX51, DAXX, IL34, DNAJB13, DEXI,
BRCC3, CDK8, SNTB2, HTATSF1, POLR2J2, ZBTB38, CDK11A, DCAKD, MAGOHB, ACTN4, SFR1, RBMX2, CWC15, PSMB7, UGGT2, PBX2, POLR2E, FAM234A, DCAF7, SHB, BCL7C, MORC2, SORT1, PALB2, DQX1,
MCRS1, C20orf96, ATP7A, ERCC3, OAF, ACTR3B, SDF4, ARL5A, MED19, PSMD10, CLEC4C, KIF3B, GTF2H4, PIP4P1, HASPIN, PGS1, DEF6, ZPR1, CEP164, PEX19, PYCR2, TGM2, HEATR5A, DCAF16, YBEY,
TRIM11, HSPG2, MFAP3, GLO1, RXYLT1, UPK3BL1, PIM3, LRRC23, WASHC5, SUPV3L1, AGPAT5, TUBGCP4, ZNF540, CACUL1, MTF1, KYAT1, EGLN2, INTS11, SELENOO, POLR2B, DNAH7, TMEM87B, BOP1, ZNF561, TRIM32,
ZNF24, PPP1R11, TRMT112, RNF7, PEX5, CPEB3, EBP, MRPS33, ZFHX3, BLOC1S6, ZNF292, ZNF284, CEP128, GRM7, SGF29, ALG10, ZNF273, CCDC28A-AS1, SMYD3, ATP5MJ, C21orf58, DDX25, CHAC2, ZFP36L1, SP1,
BRCA2, FKBP14, SMC3, CHMP7, CCDC106, NUBP1, EMSY, CIAO2A, CREB3, ERCC5, SNX16, HIGD2A, CNIH1, LEO1, SLC71A3P, MRPL27, COIL, IRF2BP1, ASF1A, GYS1, SERPINH1, ZNF33B, POLR2J3, HJURP, SLAIN2,
KLHL20, SMYD5, ZNF493, ACAA1, MSH2, PIK3C3, MFGE8, ANKRA2, SLC35E2A, TRNAU1AP, PSMD4, ACSL3, SPON2, DCUN1D4, ZMYM5, ZNF431, PIF1, AP3B2, RXRB, GNPAT, RBM45, RALY, NAMPT, PAXX, ACSS3,
CCDC159, RAD9A, AP5Z1, SIRT6, ZNF354A, TRIM68, SSNA1, DLL1, SLC25A14, CENPF, SAMM50, AZI2, PCBP1, CPEB4, TMEM258, AP1S2, ZNF300, UBE3B, RNF10, TPM3, ZNF189, ACP2, DARS2, ATPAF2, HSPA1A,
KCNH4, NNT, ACTR2, GALT, CDK11B, RPL13, SPIDR, SLU7, EPC1, RAPGEF3, SUPT4H1, GGA1, OGFOD2, RAP2A, IFT46, NCSTN, SEMA4C, GOLGA7, RPL29, CLNS1A, ZNF554, TMEM101, DDX39B, GTF3C2, HNRNPA3,
SH3GLB1, MTIF2, RBM39, NTHL1, REXO5, TATDN1, RNF183, ZNF654, EME1, SEPTIN6, VDAC3, TDP1, MAGIX, NCOA5, SULF1, GCN1, ACTL6B, TESMIN, BCAS2, TMC4, SYT3, TTLL7, SEC14L1, DBP, MANBAL,
METTL13, SP4, ZNF174, ORMDL3, PIGK, SAGE1, UMAD1, GALNT11, TNFAIP1, ISY1, OTUD6B, IFT122, RPS26, ZNF175, POR, COX6B1, ZNF684, HIGD2B, DRAM1, TRMT6, ELMOD2, MAGOH, IFI16, ATP5PD, TMEM131,
NOL4L, GLUD1, PPIH, SARS1, MARK4, CABLES2, EIF2D, EHMT1, CHST11, ZNF571, SLC43A3, SIPA1L1, CNIH4, NME2, SNX17, NSMCE1, PARPBP, TTC12, DUS1L, KPNA3, RPS2, ZBTB17, CDK10, MYNN, NRDC,
ZSWIM4, CEP112, KLHL26, TIMM29, VAC14, ZNF335, ZNF397, FAM20B, RB1CC1, TMEM161B, CYB5R5, LHPP, MAN2B2, BORA, PMS2, SFT2D3, CLK3, NEDD1, STKLD1, CALML4, MIA3, UTP15, E2F6, WDR43, CDCA8,
MCTS1, MGST2, DHDDS, BLOC1S3, ATF4, RPL24, ARID3A, GGPS1, GOLGA2, TMOD3, OMA1, BRIX1, CLCN6, MCAT, DESI1, RAD51AP1, RIC8A, PIGM, GZF1, HAUS2, SGO2, CXorf38, BRCA1, IQCH, ENY2,
STK40, RLIG1, DDX39A, TMEM248, TUBA1A, PPP4C, POLR2I, SLC39A13, EIF4G1, LETMD1, FRYL, OCIAD1, HEATR1, GINS3, GTF2H1, ZNF626, ZNF600, NSUN2, POLG, EIF1AD, STX8, SF3B3, SSR1, GPBP1L1, C8orf44,
C11orf98, CCHCR1, ZNF879, RTBDN, SNUPN, ZNF697, RRP15, SKIC2, PLEKHJ1, DHFR2, HMG20B, C1orf174, SYNRG, AARS1, SF3A1, WDR27, ZNF596, MTMR9, RRAGC, CWF19L2, GDAP2, NDUFS3, NUDT5, AKIRIN2, NPLOC4,
TDRKH, MARCHF6, SNX11, GOLGA1, LRR1, BTF3L4, TRAPPC6A, RNGTT, MECR, BPGM, ATP5F1E, PPP1R3F, RUVBL1, PELI3, TSC2, RGS19, CNGB1, TBC1D10A, MAD2L1, OTUD5, CDKN2D, IDI1, OPLAH, ANAPC13, ZNF140,
PSMD8, SNAP23, DFFB, DGKE, HDAC2, BANP, COX15, LRRC49, IQCC, PIGW, ETFRF1, CAMTA1, FMO4, CCDC61, CRAT, ZNF557, TCEA2, UBE2D1, WDR31, USP36, NUDT3, ZC3HC1, KAT7, AMDHD2, ACTR1B,
TSGA10, SAP30L, ARRDC4, VTA1, NUP160, CCDC157, MAP3K14, FBXO38, DMXL1, IPO5, DIABLO, SMIM7, CELF5, PMVK, AKAP11, ZFC3H1, DDX56, PRPF40A, NABP2, LCNL1, ZNF581, ITGB3BP, KIFC1, PGPEP1, GPR108,
RCC1, ENPP3, MANF, PXK, ATP5MC2, ELK4, ZSWIM3, SLC39A4, MRPL18, GNPTG, C1orf52, ZNF774, PPEF1, UVSSA, FUT1, CHCHD5, ZNF692, TUBE1, RPS12, DNASE2, PCED1A, PGM2, TSSK3, POLR3C, ZNF92,
ING1, ENTR1, FOXA1, STRN3, COX16, ZNF678, H2AC11, UBR1, RAD50, CCT5, KIAA2013, SGMS1, SEPTIN7, FAAP20, DDI2, UFD1, GOT1, ATF7IP, FAM76B, GLT8D1, TMEM59, SKP2, ERI1, RCC2, DCBLD2,
GLOD4, SPATA6, ARFIP2, NTAQ1, TRIM34, PTMA, ISYNA1, DNPEP, MRPS10, ARHGAP12, ZC3H11A, SIDT2, ITFG1, MPLKIP, THRB, ZBBX, RGL2, EIF4B, PDSS2, ZC3H12B, VAMP8, ZNF267, MBD5, ANKRD13C-DT, IQUB,
MARCHF5, IFT70B, MRPS27, OPA3, BIN3, ZNF283, DALRD3, TAF3, OSBPL7, NUP54, PPCDC, ZFYVE21, RPL18A, SRP54, SEMA4B, CHCHD2, DNAJB2, DYNC2H1, CCDC12, RSPH3, UNC45A, TTF2, RTEL1, RBL2, ZNF213,
TCOF1, TMEM102, CHST14, NOL8, TMF1, CD70, AP3M2, RPS8, MRE11, BTBD1, LRP6, NEDD9, MAX, IQGAP1, RASAL1, EPRS1, PRADC1, ZNF398, SAMD15, MACROD1, TRMT44, PTTG1IP, RBM7, EED, STRN,
SLC48A1, HIRIP3, CHP1, BKGD, BET1L, ACTR6, C19orf84, ZFP90, PLPP6, IL2RB, HAPSTR1, PGP, HSPA8, GRIPAP1, PSMC2, ELOC, TFG, PHETA1, SLC39A1, MEX3A, PHF2, COQ7, IL10RB, MRPL15, DSE,
MAP4K1, EIF1B, GLRX3, MSMP, GMPR, CUL2, SLX4IP, ARHGEF17, MED7, ATG101, ZNF430, AP1B1, LRRC8A, NDUFAF1, DYNLT2B, ORAI3, TEX14, TRPS1, RNPS1, CLASP1, ZNF524, TAF1A, ZNF280D, SLC35A5, NEIL1,
ATG4C, ZNF107, DNAJC17, ZNF680, HAUS1, NEK2, ID3, GNL1, ZNF41, TMEM33, SLC2A3, TMEM129, USP3, NADK, SARM1, VPS13B, MMP19, POLI, TBK1, STX6, NUDT21, NDC1, MFSD8, SNRNP27, BRD7,
COPZ1, DUSP19, HARS1, CHMP2A, BAD, TROAP, NSD2, RAB5A, SFT2D2, CSAD, RNF26, TPRA1, PIBF1, KNTC1, AIMP1, DHX37, NDUFS2, CMC2, C11orf68, C22orf23, PIGA, MRPS5, IFT27, KNOP1, CPT2,
APMAP, RBM15, TMEM128, TTC23, MRPS34, ZNF404, AHSP, ZNF669, SHPK, TADA1, RPS19, SNAP29, SLC35D2, MPZL3, SIRAL2, CBFA2T2, ZNHIT1, PHC3, C21orf91, RUFY3, SYT12, PGM3, CCT8, RASSF1, TULP4,
TOP2A, ITPK1, MIEF2, HOMER1, EMC4, RPS16, MEX3C, WRNIP1, RANBP3, AZIN2, PPP6C, ZNF512, TMEM69, COA5, ZNF383, CKAP5, SYPL1, CSAG1, RRAGA, CIAO3, SAYSD1, VIRMA, SETD1A, CACNA1H, PAAT,
OPRL1, SMIM12, PRDX2, DHX33, TOR1AIP1, ZNF548, BRPF3, CITED1, ZMYND8, SUGT1, AGO1, NCAPD3, ROMO1, TACO1, ACAD10, CHMP4A, ARPC1A, ZNF655, SYF2, UHRF2, FERRY3, CAPN1, YWHAG, TOP3B, TIPRL,
PMEL, C2orf76, NAA30, GFER, PPIL3, PTCD2, NEURL4, ZNF343, UBOX5, VTI1B, BEST1, RAD23A, DNAJC28, PARD6B, CLPX, DOHH, ACBD3, MKLN1, C1orf159, SLC13A3, THUMPD1, GGT7, GPAA1, RCE1, HROB,
ATXN2L, XIAP, DCAF12, SWI5, FZD9, OR51B5, ZNF268, ENDOV, SLC2A5, PINK1, SPATA33, PFDN5, ZNF436, CLPTM1, INTS10, CCDC116, ITPRIP, FYTTD1, TSR3, FDFT1, TAF12, TOPBP1, COX6A1, AAK1, ELOVL6,
GLA, RSPH1, AFTPH, RBBP7, PKIG, TM2D3, DHCR7, SLC26A2, ABCB7, BCAP31, LIG1, TEX2, MZT1, DMAC2, P2RX6, ABHD18, ZNF165, LIPC, CD19, MIB2, SLC39A3, CLPP, FMC1, TKT, IBTK,
CCNB1IP1, FIS1, VAPA, RHOA, CSTF2, RUMY1, FIBP, GSTO1, KRTDAP, MARVELD1, DZIP3, CEP192, GEMIN5, APOO, WDR75, WDR73, GAR1, NFYC, HOOK2, CREM, CFAP43, AKIP1, SLC41A3, LMF2, NOP10,
ATN1, RHBDD3, SUPT16H, RPL15, RASGRP4, CALM2, WHAMM, WDR83, LMNTD2, KRT8, BRPF1, CD22, ZBTB26, ZNF101, MRM3, LONRF1, COX7C, MOB4, DPM3, HYAL3, TIGD6, DCAF13, TRADD, UBXN2B, TTC23L,
PPP1R15B, OGA, ZAR1L, BTN3A3, ZEB2, TPRG1L, HSD11B1L, ZNF329, PPP1R12C, ZNF695, JUP, DKC1, CCS, HIPK1, TICAM1, ZSWIM8, CDK6, HIKESHI, MIDN, WSCD2, RALBP1, RFX2, LYPD5, BANF1, RAD9B,
MYH9, CHD2, STAU1, ARFGEF2, BIRC5, ZBTB20, ZNF84, CCDC191, MORN1, SEC22C, ALKBH3, CIMIP5, PXN, RIC8B, ATG7, ZNF212, IFT74, PEX16, NFIC, CSPP1, CHURC1, ZFP69B, EMC3, PARP4, CPLX1,
ANO9, PNRC1, NEK11, TGOLN2, BST2, TAF2, PSMG4, RRS1, NUP50, TCAF1, RAB26, TTI1, POLR2C, ASB7, DCAF4L2, SNX32, H2AC1, UBE2E1, ZNF480, SPAG8, PTPN4, NFATC2IP, NDUFAF8, DROSHA, ZNF134,
RSRC2, CPTP, TXNDC9, SMPD1, HNRNPR, E2F8, STK11IP, COQ5, C2CD2, RAB11A, ZFYVE27, OARD1, CTNNB1, C6orf120, NSDHL, PHOSPHO2, MPPE1, TBX6, NCAPG2, MSL2, C16orf54, ZNF552, SMC6, SLC16A5, ABTB3,
LMAN2, PAX9, NCAPH2, RPL17, FAM168A, PAF1, KIF18A, MAP1B, DZANK1, VRTN, PRPF6, RPL12, RBM28, KHDC4, RAD51D, RACGAP1, GON4L, HYPK, PPP1R3D, ITGAE, AIFM1, GDAP1, TBC1D22A, KLHL23, MAPKAPK3,
PCDHGA2, IL5, DIS3, NUMB, GRSF1, WBP1L, MRTFA, EIF3K, SHFL, RBPJ, ZNF671, MFF, ZNF304, COA4, DRC4, KATNIP, ACBD5, COG3, CCDC74A, HNRNPA2B1, CLK2, MRPL2, DPH3, RFT1, EIF2AK1,
TEPSIN, SF3B2, GMPR2, SPRING, RRP12, PRPF8, CLIP1, ARHGAP4, SCYL3, MAGEB2, ZNF496, SLMAP, TNIP2, AKR1E2, FAM120AOS, CFAP298, METTL8, DNAJC19, SPHK2, AURKA, WDR62, ZNF599, STRADB, ATP6V0A2, LAMTOR5,
PMPCB, LETM2, LDAH, CT45A1, PYGB, ZNF354B, ZNF442, PIGBOS1, LRATD2, SLC35F2, DIS3L2, KDM2B, PTDSS1, UBE2N, TBC1D2, AAMP, NFE2L1, DDX59, THAP5, ALG1, PUM3, NSMAF, LAMTOR4, FBXO22, SWT1,
AIRIM, MAPK1IP1L, ETS2, RAB2B, SH3BP5L, CDR2, LRIF1, HPS3, AGO3, SNRPB2, HSPB6, GTF2H3, CORO7, EGLN3, TZMP1, FPGS, FKBP15, TATDN2, UBE2A, SLC9A2, NCBP2, SYNJ1, PIMREG, FBXW9, SLC35E3,
DHX36, TUBB, ZNF689, MISFA, AVL9, KEAP1, ZNF701, PTP4A2, KPNA4, SNU13, SMIM13, SMARCAD1, PRKCI, ETV3, AZIN1, CDH22, ISLR2, CCDC126, ATP6V1G1, TMEM144, GORASP2, PSD4, KCNAB1, NDUFA2, KLHL28,
MRPS18B, SF3A2, RNPEP, GRAP2, RPF1, RBM42, CARS2, ZNF543, PPME1, SLC60A2, INAFM1, ELP5, PSMD1, CAP1, ASPH, LCMT1, ZBTB40, STX10, EXOC3L1, PAAF1, WASHC3, UPP2, HSPA9, EDF1, VIPR1,
PSMD13, MRFAP1L1, RUBCN, PHKB, ZFAND3, RPL22, NOL10, PBRM1, DNAI3, DDX31, ARL2BP, DPY30, ZDHHC21, ZNF264, CIRBP, SUGP1, SPG7, LSM2, CAPZB, GDF9, PPCS, H2AZ2, GSDMD, RBMX, REXO2,
QRICH1, CRELD2, MYL11, MTBP, FEN1, TIPIN, TMA16, PNRC2, GTF3C5, ANKIB1, AKR1B1, TMT1B, RNF139, UMPS, TOR3A, MON1B, SCARB1, CCDC174, ELK3, ARRDC2, CUL9, ARHGAP26, EEFSEC, EIF2AK3, DMAP1,
RALA, METTL25B, AGK, C19orf53, ZNF785, SZT2, ZNF717, ZNF232, FAM124B, UBIAD1, SGTA, TMEM260, NUP153, CPSF1, MMADHC, CPNE1, EXOC1, FLVCR1, CD46, TMEM203, APOBEC3B, USP2, KRIT1, NMRK1, CYCS,
MLH1, SQSTM1, USPL1, CHAF1A, PRKCH, CYTH2, ZMYM4, CREB3L4, ZNF623, ECHDC1, ATF7-NPFF, FGD6, AKTIP, HNRNPD, ZNF106, POLR2F, FOXA3, SEM1, COQ4, PKNOX1, RC3H2, FAM120B, NEU1, E2F2, DISC1,
TOP3A, RPIA, YWHAZ, SDHAF2, SLIRP, PSMA1, STX2, NLRP4, PRDM16, PER2, CHPF, ZNF222, ATXN7L1, SLC9A1, MAP3K7CL, SPAG16, MICU2, EXOSC3, UCKL1, MRPL10, MTHFR, ZNF665, TRAPPC14, ST7, TUBGCP5,
NEDD8, TOGARAM1, MPG, MAP1A, PTEN, MYLIP, MDM2, TBCD, SCAMP3, MKRN3, SLC27A5, UBALD1, CTNNA2, CEP83, CDC37, PPFIA3, ZNF324, RNF8, MAGEA12, OSGEPL1, FRRS1, ATP2B4, SH3BGRL2, ALDH4A1, SLC29A2,
GFI1B, PRKAR1A, CWC22, PLCG2, TPRN, COG4, BYSL, UTP25, GMFB, G3BP2, ARPC4-TTLL3, USP33, TASOR2, HSPBAP1, RRM2B, PIK3R3, PFN1, REEP4, ABCF3, CEP120, MTERF1, UBAP2L, ARHGEF37, POLE3, ZNF513,
ZNF250, SRP9, RFC2, C9orf78, PLCH1, NUCLEOLIN, DUS2, ACLY, MBD3, TLK2, CCDC50, PPP2R5E, QSOX1, KLHL21, TRNT1, UBB, MAIP1, TMEM234, FBXL19, TM2D2, NUP214, PFKFB2, ZNF205, YARS2, DLAT,
GUCD1, ALG2, KCTD13, UEVLD, EGFL7, CDK7, SACK1A, AFG2B, PFN4, PPP5C, MRPS16, CEP250, CLN3, RBM3, CEP131, CCDC92, MTMR12, RIOX1, PPP3R1, DAPK3, MCM3, DDX54, POMP, CXXC1, BRD2,
NOL12, PIR, CDC6, CKS2, PEX39, MED13, COMMD1, FAR2, KTN1, TRMT10C, TRMT61B, ICAM1, SURF2, ASF1B, TMEM70, CHERP, ACTR3, TAB3, MYL6B, ZNF45, PDIA6, CDC42SE2, NGLY1, TCTN1, CHM,
DOCK4, PAIP2B, MRPL28, CSNK1G2, AKIRIN1, STT3A, FIRRM, LYAR, ZNF417, TBC1D14, PANX1, TXNDC17, RAB1A, MRPS31, PNPLA7, UROS, PRKCE, CEP97, NRSN2, TLCD1, GON7, DNAAF4, TFPI, GNB2, TTLL4,
UBE2I, SLC35A2, TPH2, TINF2, AFG1L, WIPI2, UBXN1, MAD2L1BP, MRPL39, TECPR1, NDUFB9, SFI1, ZBTB24, SLC38A1, ITGA3, SLC9A6, GID8, PAK6, ZNF668, PDLIM5, ZNF394, RND2, CENPO, SPACA5, RPAP1,
NME7, ISG20, IRF7, GGCX, UTP3, SLC22A11, ANXA2R, MRPL53, PEX2, SMG8, CATSPERD, POC1B, NPM3, DCUN1D2, RBKS, CCDC90B, RCOR3, LIPG, KLHDC4, PXMP2, SLC33A2, BICC1, AMN1, UIMC1, PLEKHA3,
UBXN6, NDUFS7, DOK2, TCEANC2, POLR2M, SYCE3, SEH1L, CDCA2, ZNF181, EIF4A1, ZNF490, PGBD4, COX10, ANK3, PIGT, CDC42, RPL14, UQCRQ, ING5, ZNF14, PLEKHG2, LONP2, CSTF3, DEPDC4, ZNF146,
RAD51C, UTP23, NDUFS4, UBE2Q1, ZNF286B, NR3C1, COMTD1, SESN3, RECQL, DCP1A, ATG2A, KRTCAP3, IKBKB, SOCS5, ZNF236, TMC8, DNTTIP1, C22orf39, SOCS2, USP8, TSPAN4, DIDO1, CCDC51, PSMA3, IFT22,
GPR137, KIAA1586, TFB1M, ATP5PB, QARS1, BCL2L12, ADAM17, DYNLL1, FAM8A1, DDX19B, AMBRA1, ACOX1, MAD1L1, RBM47, CACTIN, CYP46A1, ACAP2, POM121C, ZNF530, HELQ, MAP3K7, DYRK1A, CDC40, FUNDC1, ASB6,
PHF20, ACO2, MEF2A, VTI1A, L3HYPDH, CNTNAP2, LRCH4, FAF1, SDR39U1, CCNT1, ANTKMT, TTC27, TAS1R1, AHCYL1, GLRX5, RAD21, ZNF649, NAA60, RCCD1, PHKG2, ADGRL1, NCOR2, ZNF235, EIF3G, RMI1,
EPC2, CDC26, CYB5B, LRRC28, ATP5F1B, ZNF169, ZKSCAN1, GABPA, RAD18, ARFGAP1, C22orf46P, ADAT2, BDH2, WEE1, BSG, ZER1, ZNF76, ANAPC2, LSM7, GPATCH11, MIEF1, LRBA, NR6A1, PLSCR2, MRPS22,
FKBP8, DNAI7, XRN2, CFL1, TMX1, INTS1, IK, ICMT, PICALM, HMGXB3, TMEM60, SHBG, CBX3, ZNF311, KLF13, IFITM2, PAIP2, EIF3D, H6PD, MCRIP1, PIP4K2B, GATAD2B, COX14, INTS3, DPY19L3,
ILRUN, AURKB, APBB2, TTC13, BIVM, ATP6V1E1, SYTL3, CNEP1R1, ZNF263, UBE2T, EFCAB14, BTBD19, FASTKD5, GBF1, ZNF230, CDHR3, AAGAB, CIZ1, PPIL2, INIP, ZNF778, FBXO48, KDM5C, DMAC2L, GET3,
RPGRIP1L, IPO11, NUMA1, POLR1G, DDX3X, CTSC, SEC61G, NUF2, INSIG2, BCL10, ZNF821, GIPC1, ORC3, SIRT4, AHCY, NKIRAS1, USP54, GOLGB1, IFT70A, CFAP36, SPAG17, RGS5, EXOSC9, BIN1, LSM5,
PLS1, BHLHE40, GPN1, NOP2, ZNF35, TASP1, EXOC8, GFM2, SZRD1, SORBS1, ACAP3, C6orf52, EDEM1, ITGA2B, GTF3C4, TNFRSF1A, PCYT1A, CARD10, MILR1, WDR36, TVP23B, GOLGA5, DRC10, LIMS1, PA2G4,
SF1, TMEM167B, OSBPL2, SMIM20, NTAN1, CZIB, TRAPPC2B, PCED1B, MSMO1, DPP3, ATG16L2, SLC25A5, AASDH, ODAD1, PPIA, CDK20, RMDN1, ARIH2, RPS11, RPL26, HELB, GNL3, PSENEN, RSPRY1, TTC4,
RTF1, ABCD1, H2BC26, PHC1, SECISBP2, PIH1D1, RGS14, TMCC1, PWP1, CTDSPL2, ZNF48, PLAA, ZBTB43, TMIGD3, ZNF691, PDCD7, MVB12A, ARPP19, DHPS, SIRT3, ABCB9, CT55, SREBF1, RBM12, NEMP1,
PTPN1, TMEM160, MAML3, POP5, PDE6D, PSMA2, SCNM1, LUC7L, INO80, BBS1, PPIB, KRABD4, CENPL, FKSG62, ZNF28, GRPEL1, ZBTB34, SH2B1, GPR158, TGIF2, ARSA, MRPL19, GUK1, RARS2, NUP88,
PSMA6, NBPF11, ICE2, RBAK, TENT5A, ACCS, SELENOH, PDIA4, KCTD10, KAT2A, AOC1, DDX55, DYNC2I2, TRIM38, HCFC1R1, TMEM267, POLK, CCDC59, ARPC4, FANCC, ZNF630, ALG5, USP24, PSRC1, RNF185,
MZF1, GAPVD1, C2orf42, CRTC2, NME1, MRPL42, UQCC6, NIPSNAP1, ABCA3, GTF2B, UVRAG, PSME3, WDR7, P2RX4, SLC25A1, VWA5A, KIF23, ADGRG3, ATG13, KRT13, ERC1, OS9, ZNF804A, EPB41, SMAP1,
MON2, WDR1, EFHB, MAP7D1, ELMOD3, TMEM41A, NAALADL2, UFL1, GPANK1, NFXL1, PRCP, TUBA1B, WDR25, EVA1B, COLGALT1, PAK2, ETFDH, SNX12, RAD52, DNAAF19, SIGMAR1, CSRNP2, C2orf68, RAD51, CKLF,
ZNF410, NUCKS1, TJP3, WDFY2, MAPK14, F11R, LMBRD2, RABGEF1, CDC14A, BAP18, FNDC3B, NAIF1, FBF1, SUGCT, FKBP1A, RSRC1, POLG2, AAAS, NDUFB5, TSTD2, AKAP8L, NCAPD2, TMBIM6, SRPRA, FAM53C,
DFFA, CENPU, GIPC2, CTDSP2, TPR, B4GALT5, H2BC17, AATF, RPL37A, SIK2, KXD1, CIAPIN1, SHQ1, LANCL2, CASP7, SRSF11, TSR2, PAFAH1B2, CYP4V2, TMED8, BZW2, EP300, FAN1, MED18, EIF2A,
CUTC, RPL4, FUT8, SPTSSA, MED22, OGG1, FAM177A1, ELL, HDAC10, CPLANE2, SNRPA1, TRAPPC3, B3GNT2, UBR2, ZNF622, DDIAS, SOWAHC, WBP1, ZNF486, ZNF749, MTERF4, PKN2, PCSK6, MRM1, ANKRD36,
HINT3, IMPDH2, B3GALT6, PIGO, THAP6, BTN2A2, FTSJ3, CENPK, HBG2, COPS5, TEX22, ARMC5, FOXN2, AFF1, EXOC7, CLEC17A, PPIP5K2, UTP11, MAU2, MAT2B, FBXL9P, C19orf44, ZNF195, SMNDC1, AMPD3,
SIRT7, SUCLG2, SNRPD1, EIF2B4, JPH2, ELP6, YWHAB, DCTN6, CYB561D1, LUC7L2, DNAJC21, VEZF1, NDUFS6, LSG1, NDST2, GALM, RPL31, ZNF529, CFAP20, SAP30, GOLPH3, OGT, ASPSCR1, BAZ1A, PLCB1,
MPP2, CMTR2, NAB1, ARL6IP5, UXS1, TMEM123, DCLRE1B, PDE4A, SF3B4, CDCA5, HDAC11, KLHL18, HNRNPA0, ALG12, SNX8, BLOC1S4, LZIC, C11orf71, APOLD1, RPS5, HDAC4, COPS8, SUPT5H, ATG12, RIN1,
LEPROT, PSMC1, KIAA1958, TBP, GCLC, RPS15, ZNF223, CDIN1, ZNF593, KDM5A, RPL21, RPL36A, WWOX, TMEM67, TRAPPC8, ZCCHC17, RBAK-RBAKDN, USO1, EEF1D, YWHAQ, HINFP, MTG2, STK38L, SUB1, EIF2B1,
EIF3I, B3GALNT2, NCK2, PCSK9, MAD2L2, KIN, QPCTL, TESC, FAM117A, MCM8, FARS2, CDNF, DYNC1I2, TSKU, RFWD3, UBE2F, NDUFB7, PEX11B, EXOSC5, MKRN1, RCBTB2, STAT3, CSKMT, FADD, ZNF681,
POLR3E, CHMP3, ZNHIT2, KRABD5, C1QBP, RNF168, UXT, LONP1, PRMT3, NPRL2, SESN2, RETSAT, CENPW, VWA7, GDF11, BAZ2A, DRC7, RNF126, MSRB1, TUBB4B, PRPF18, POLR3A, GPKOW, ZC3H12A, IFT140,
POC1A, SMARCC1, ZNF425, RANBP1, NGRN, CCSER2, UFSP1, GTF2E1, CNDP2, TMA7, FGF18, ITPR1, DPP8, EPN1, ACYP1, KIF9, ITGAM, ITFG2, SLX9, FAR1, IKBKE, ERH, ZNF34, HNRNPF, TBC1D19,
LAP3, EXD1, SEPTIN10, BRWD1, MAPKBP1, CAMKMT, NUDCD3, WDR76, CEP162, CCNF, NEMF, SLC35F5, COMMD9, CAPG, YTHDF3, C19orf48P, SDHB, AANAT, AEN, DGAT2, USP20, MDM4, MST1, RPA2, RUNDC1,
RSU1, ELMO2, EAPP, ARRB1, APEX2, SRPK2, BMAL1, FNTA, FANCE, SLC30A5, PGAP3, KAT2B, RPS19BP1, FSAF1, ARMH1, ABRAXAS2, KCNS3, LDB1, CCDC184, RAD54L, RASSF4, SNRPB, AQR, ACTMAP, RNF34,
ITSN1, TTBK2, PIGQ, SERTAD1, MINDY3, UBE2M, SHPRH, ZNF485, MINK1, EME2, PLSCR1, NUTM1, ARL6IP6, SLC25A4, IARS1, SLC12A6, FAM228B, ZNF740, NCLN, NUDT6, M6PR, PRKAB1, MRPL40, MYO19, UQCC4,
COMMD2, WDR11, MED17, SFN, KRABD3, WFDC3, TTC17, COG5, NEK4, MYL12A, EXOC3, IP6K2, TIAL1, DNAJC13, MED14, STK26, SAFB2, ITPA, ATP8A1, DPH5, MORF4L2, CHTF18, SYS1, C5orf34, FAHD1,
RESF1, FAM187A, MRPL47, C2orf81, XRCC2, MED11, C5orf63, LIPT1, FBXL8, KICS2, AP3S1, SH2D2A
